Gene set: nuclear envelope
Species: Homo sapiens
Database: Harmonizome dataset COMPARTMENTS Curated Protein Localization Evidence Scores
Description: The double lipid bilayer enclosing the nucleus and separating its contents from the rest of the cytoplasm; includes the intermembrane space, a gap of width 20-40 nm (also called the perinuclear space). (Gene Ontology, GO_0005635)
Set type: cellular component
Association: protein-cellular component associations by integrating evidence from manual literature curation
Measurement: association by literature curation

Genes (293):
NUP85, NUP50, TMPO, NUP43, TBC1D20, RTN4, WDFY3, ALOX5AP, SUN2, SUN1, GPER1, CTDNEP1, WTAP, PAFAH1B1, EPC1, NUP88, AQP1, TRIM27, NDC1, PRICKLE1, LTC4S, AKAP6, LMNB2, LMNB1, NTRK1,
SIGMAR1, MVP, RBM15, DTL, TREX1, POLA1, EGFR, BNIP3, BNIP2, BNIP1, ATP11B, PARP1, BNIP3L, TPR, LBR, SIRT1, COTL1, CENPF, ATRAID, SENP2, MYO1C, TOR1B, LEMD3, LEMD2, S100A6,
RGPD8, MX2, DNASE1, PARP16, DHRS2, ATP1B4, XPO7, LRRC59, NUP133, AGPAT3, ADRA1A, ADRA1B, NELL1, RNF43, ABCF1, PML, TNMD, GLE1, PSEN2, PSEN1, RANBP17, LRPPRC, EIF5A, MTA1, LMNA,
AAAS, ALOX5, RAN, TOR1AIP2, MRPL19, DHCR7, NUP42, MYO6, MYOF, HTATIP2, RANBP2, NUP153, NUP155, PLPP7, CBX3, SEC13, CCND2, EMD, NPC1, DUX4L6, MRTFA, CNEP1R1, NUP107, AHRR, NUP37,
BCL2, NUP35, MCM3AP, GCHFR, NUP62, SEPHS1, TMEM43, NUP205, CDK4, NRM, NUP214, TMEM18, SMAD3, NUP98, TXLNG, SMAD1, SUMO1, NUP93, ANXA11, SYNE2, SYNE3, SCRN1, TMEM97, DDX19B, SLC67A1,
SEH1L, AHCTF1, ABL1, NUP160, CLIC1, SYNE1, NXT1, SNUPN, LPIN1, ATF6, SORL1, DMPK, RPS6KA2, DNAJC2, SENP1, GUCY2D, ZNF224, GUCY2F, PTGER3, MED7, KAT8, TOR1A, PAK1, TMEM38B, OSBPL3,
OSBPL6, TNKS, MATR3, TSPO, RANBP1, FZR1, DTX2, GHRHR, RAE1, KPNB1, NUP58, NUTF2, SLC30A1, TMEM38A, SP140, NUP54, DISP3, NSMF, RECQL5, FAM156A, SLC16A3, RB1CC1, TUBB, KPNA1, WDR3,
ZC3HC1, RANGAP1, AKIRIN1, RAP1GAP2, MRTO4, TYRO3, AK9, IPO5, CEP70, PCM1, PUM2, KPNA3, KPNA4, KPNA5, SYNE4, CERS2, CUEDC2, APP, POM121, GCOM1, GCH1, NUP210, MRPS23, MRPS14, MRPS15,
CBX5, HSD17B1, CEP170, RCC1, MLIP, CENPT, NDUFB4, YBX1, AEN, NSD2, TMC6, TMC8, APEH, CAPG, FAM76B, GNAZ, AGFG1, RNF6, NUP188, GTPBP4, BRIP1, DGKH, IPO7, KLK6, ANXA4,
MAPKAPK3, TNKS2, PHF20, CDC14B, BRAP, SREBF1, HAX1, DHRS4, XPO1, ITPR3, P2RX6, P2RX1, P2RX3, P2RX4, P2RX2, DDX19A, RETSAT, MGST2, P2RX7, MGST3, P2RX5, EIF5A2, MACO1, POM121C, MNS1,
EDNRA, NUP62CL, FAF1, RRM1, CST3, NXF1, MYORG, CACYBP, LMNTD1, FANCL, BCHE, UNC50, GPX4, DPY19L2, GMCL1, NDEL1, SLC2A9, SHISA5, REPIN1, RAC2, ITPR1, ANXA7, SNCA, PLA2G4C, EDNRB,
PLAAT1, PRKCZ, TMEM201, ENY2, UACA, IGF2R, CMTM3, ZFTRAF1, NUCB2, KCNH2, OSBPL8, KCNJ11, SUN3, ERN1, PTGES, SCGB1A1, NAV3, CLGN
